# NEK1 (NIMA related kinase 1)

Organism: Homo sapiens
Source: KEA3, GTEx.coexp library
Content: genes co-expressed with the kinase across GTEx samples

Co-expressed genes (300):
RTKN GPR173 SH3TC2 CLCN2 TLE1 CCDC82 HSPA12A MATN3 FER PLXNB3 MFAP5 OR2AT4 MLIP LINC01310 DPYD-AS1 MIR657 XKR4 EMILIN3 FOXE3 S100B LMO7DN-IT1 EGR2 KCNQ1OT1 TET1 ADD1
ZMAT1 EXTL1 ZNF532 VIM RBM11 VIT USP46 KCNMB4 BMPR1B LGI2 EGFL8 PDZD2 SLC2A1 GSN-AS1 ENTHD1 CUEDC2 GPR137B LINC02450 OR6B3 EHBP1 CASKIN2 AHNAK EVC ASPA MICALL2
DHH TMEM215 SCN7A LRCH3 FMNL3 SH3PXD2A SPIRE1 PRX PRRG3 PROS1 PARD3B MPZ SECISBP2L PTCH2 LINC02242 PRICKLE1 PTCH1 KCNK12 SHH SGCB KANSL1L ANGPTL7 PTPRU LINC02529 RHBDF1
TMOD2 MYCN FOXD2 LINC01028 TJP1 KANK4 ZDHHC8 SCRN1 GAB1 NEGR1 SOX8 SBSPON PRELID3A ADD3 BICD1 PRIMA1 GFRA3 EBF2 INTU TRDMT1 GAL3ST1 ITGB8 PALS2 ARHGEF10 FOXD3-AS1
PHLDA3 RGL1 THSD7A ARHGAP19 SH3TC2-DT INF2 ZNF644 ABCA9 LGI4 ITGB4 PTGFR TMEM132B LINC02181 CD99L2 LHPP NGFR NAV3 FAM218A PLLP CADM4 LTBP4 HCN1 ABCA8 APBB2 PPP1R9A
TTC21B PDZRN4 RAP1GDS1 PCBP4 STARD9 CEP290 INSC CEP97 TMPRSS5 PLEKHA4 COL6A4P1 GRIK3 GNRH1 CYB5R2 MINDY2 SPTBN5 LINC00924 PAPLN SPTBN1 DAG1 AKAP19 NF1 PDGFRL ENTPD2 ZNF536
SORCS1 CDH7 AFAP1L2 SHC4 SPARC TERF1 FGF4 SPRY2 ZNF471 DOCK7 FUT8 EXOSC10 CDH19 CNTF PCOLCE-AS1 CYP2U1 FLNB SLC22A3 PLAG1 ENPP6 CHL1-AS2 SORCS2 NRIP2 KIAA1755 DCLK3
EVI5 ADAMTS14 PSMG3-AS1 SYT10 SOX10 GLI1 STARD13 PMP22 SEMA4C SEC22C SESN3 DRP2 PLEC CPLANE1 NR2F2-AS1 IL34 PMP2 VPS13C SFRP5 SEMA5A TNRC6C PHLDB1 GAS2L3 NRXN1 BMP8B
FXYD1 UACA ADCY3 WNT6 GLDN RDH10-AS1 LRRC8B NCMAP PIK3R1 WDR35 TLDC2 IL17B ST8SIA6-AS1 FGFBP2 TNS3 FGD5-AS1 ITGA6 PTPDC1 FLRT2 FRS2 BEST1 CDO1 GALNT17 DMD COL28A1
MEOX2 LYPD6 FOXD3 MACC1-AS1 MRAS ITPRID2 TENM3-AS2 PODNL1 DLEU7 FAM178B NRBP2 APOD FIBIN ENDOD1 QKI CHL1-AS1 TAFA5 USP53 AASS EPB41L2 CAHM CHL1 SPAG9 GJC3 MPRIP
SERPINB9 WDR86 CAB39L ABCA2 SLC25A48 FBXL7 FMN2 SLITRK2 SCUBE1 MAPK8IP1 SFRP4 ANKRD30B LINC02567 BNC2 TAX1BP3 AHR VWA1 IL9 FIGN CLDN19 PRKCA PTPRS PLSCR4 IGFBP6 ARHGAP39
ARHGEF37 DACT1 OR6B2 LMTK1 NDRG1 CLDN20 ARL10 BIRC7 SMCO3 SVIP NR2F2 KIF19 LINC02473 LMO7DN ARHGAP42 SEMA3B IGSF11 BBS2 IL1RAPL1 LCTL NUMBL ABCA10 SAMHD1 ST6GALNAC2 MIA
